Organism: Homo sapiens
Source: Probes & Drugs

Targets (32):
- EPHB4 (EPH receptor B4): biochemical pActivity 5.89
- LCK (LCK proto-oncogene, Src family tyrosine kinase): biochemical pActivity 6.53
- MAPK14 (mitogen-activated protein kinase 14): biochemical pActivity 6.27
- ABL2 (ABL proto-oncogene 2, non-receptor tyrosine kinase): biochemical pActivity 8.0
- NQO2 (N-ribosyldihydronicotinamide:quinone dehydrogenase 2): biochemical pActivity 5.16
- MAPKAPK3 (MAPK activated protein kinase 3): biochemical pActivity 7.64
- EPHA4 (EPH receptor A4): biochemical pActivity 5.7
- EPHA2 (EPH receptor A2): biochemical pActivity 7.05
- IRAK1 (interleukin 1 receptor associated kinase 1): biochemical pActivity 5.69
- MAPKAPK2 (MAPK activated protein kinase 2): biochemical pActivity 6.52
- MAPK11 (mitogen-activated protein kinase 11): biochemical pActivity 5.76
- LYN (LYN proto-oncogene, Src family tyrosine kinase): inhibitor, modulator; biochemical pActivity 7.96; cellular pActivity 7.81
- MAP2K5 (mitogen-activated protein kinase kinase 5): biochemical pActivity 4.94
- BRAF (B-Raf proto-oncogene, serine/threonine kinase): biochemical pActivity 5.95
- FYN (FYN proto-oncogene, Src family tyrosine kinase): biochemical pActivity 5.84
- ABL1 (ABL proto-oncogene 1, non-receptor tyrosine kinase): inhibitor; biochemical pActivity 7.92; cellular pActivity 7.77; drug target
- PIP4K2C (phosphatidylinositol-5-phosphate 4-kinase type 2 gamma): biochemical pActivity 5.21
- ARAF (A-Raf proto-oncogene, serine/threonine kinase): biochemical pActivity 5.54
- DDR1 (discoidin domain receptor tyrosine kinase 1): biochemical pActivity 7.85
- RET (ret proto-oncogene): biochemical pActivity 5.62
- CSK (C-terminal Src kinase): biochemical pActivity 5.67
- EPHA5 (EPH receptor A5): biochemical pActivity 6.46
- EPHB2 (EPH receptor B2): biochemical pActivity 4.27
- FRK (fyn related Src family tyrosine kinase): biochemical pActivity 6.37
- BCR (BCR activator of RhoGEF and GTPase): biochemical pActivity 7.82
- RIPK2 (receptor interacting serine/threonine kinase 2): biochemical pActivity 5.83
- DDR2 (discoidin domain receptor tyrosine kinase 2): biochemical pActivity 7.32
- MYLK (myosin light chain kinase): biochemical pActivity 5.92
- RIPK3 (receptor interacting serine/threonine kinase 3): biochemical pActivity 6.3
- PDGFRB (platelet derived growth factor receptor beta): biochemical pActivity 5.5
- MAP3K20 (mitogen-activated protein kinase kinase kinase 20): biochemical pActivity 7.19
- EPHB3 (EPH receptor B3): biochemical pActivity 5.34

Compound: BAFETINIB
